Organism: Rattus norvegicus
Source: Gene Ontology annotations
Aspect: molecular function
Evidence codes: IBA biological aspect of ancestor

Genes annotated directly (3):
- ENSRNOG00000069013: enables, IBA
- Park7 (Parkinsonism associated deglycase): enables, IBA
- Gatd1 (glutamine amidotransferase class 1 domain containing 1): enables, IBA

GO term: glyoxalase III activity
Catalysis of the reaction: methylglyoxal + H2O = D-lactate.
Identifier: GO:0019172
Synonyms: (R)-lactate hydro-lyase; D-lactate dehydratase
Parent terms: is a hydro-lyase activity
